Transcription factor: grh (grainy head) (part 2 of 2)
Species: Drosophila melanogaster
Database: UniBind robust binding sites
Method: ChIP-seq peaks with a well-placed motif match, within 500 bases of a transcription start site

Genes with a site, most supported first, continued:
CASK, glec, CG6656, CG13862, CG5391, mir-4953, FBtr0309573_df_nrg, CG17121, Rassf, jar, CG5746, CG6454, Wsck, CG42331, CG11836, CG10559, XNP, lncRNA:CR42765, Cpr97Ea, CG5909, lncRNA:CR34006, CG5639, mino, lncRNA:CR45566, Inx3,
CG33203, beta4GalNAcTB, CG11951, Obp99d, lncRNA:CR46108, kay, CG7920, CG15529, CG9737, jdp, CG9717, Cpr100A, asRNA:CR33945, lncRNA:CR43436, asRNA:CR45124, INE-1{}4156, RpS3A, Cr1a{}1497, FB{}5382, Asator, ND-49, Ephrin, CG1909, INE-1{}6118, INE-1{}1939,
INE-1{}2749, RhoGAP1A, tyn, svr, CG3655, CG14625, CG14770, prage, CG14805, CG14817, Ocrl, eIF2Bepsilon, CG3091, roo{}25, CG14269, CG12206, Mnt, CG6414, mei-9, fzr, Hgsnat, CG16721, CG3726, CG15894, CG3184,
Nf-YC, xit, CG43736, ogre, slpr, Trxr1, sni, Ogg1, Ppt1, CG2004, CG15317, lncRNA:CR45541, Gip, flw, Psf3, Atg8a, CG15211, Tirant{}5840, Cpr11A, Coq8, rut, Flo2, CG14406, Top1, mir-4957,
FBtr0309667_df_nrg, FBtr0309668_df_nrg, CG12608, shtd, CG6294, sd, CalpC, nonA, RhoGAP15B, RpS5a, baz, Fim, raskol, Stt3A, bves, slgA, CG12576, Cp110, l(1)G0196, fog, INE-1{}3751, l(2)gl, asRNA:CR43609, INE-1{}1753, lncRNA:CR44218,
ebi, AP-2alpha, ush, CG3662, drongo, lncRNA:CR44060, CG13949, aru, IA-2, S, ast, Tango14, capt, CG5126, Tgt, blood{}285, CG7420, CG14352, Rab3GAP1, RFeSP, frtz, tRNA:Gly-GCC-1-1, tRNA:Gln-CTG-2-4, tRNA:Gln-CTG-3-1, lncRNA:CR45290,
CG9967, Atxn7, Eogt, CG9886, lncRNA:CR44912, lncRNA:CR45286, Syt1, daw, GATE{}4951, Rrp1, gammaTub23C, okr, CG3558, CG17224, CG17264, Mad, Thor, Ugt36A1, CG3604, CG2816, bowl, CG3407, CG31957, fred, Juan{}303,
bdl, Traf4, dcma, smog, jet, CG31650, CG33995, CG44000, CG44001, CG4230, tkv, vri, cl, CG7382, Cyp6a16, CG9171, CG31913, CG11034, asRNA:CR43465, ifc, Pfas, mir-966, FBtr0304482_df_nrg, FBtr0472778_df_nrg, slmo,
IPIP, CG34179, Arpc4, Ddr, Nepl4, Rchy1, mmy, CG9547, Nhe3, l(2)k09022, sip2, Sumo, mdg1{}5628, Nuf2, CG13784, asRNA:CR44989, gudu, mir-275, mir-305, FBtr0304473_df_nrg, FBtr0304498_df_nrg, FBtr0472718_df_nrg, FBtr0472743_df_nrg, muc, Ziz,
TwdlE, CG8372, CG8360, CG13392, Rcd4, dachs, Acer, CG17834, CG34398, CG18088, numb, Oatp30B, INE-1{}6182, Mtpalpha, gcm, CG4036, hpRNA:CR18854, Etl1, CG4619, Datp, Rt1b{}334, lncRNA:CR44845, eEF1delta, CG5676, Pten,
GATAd, Cnot4, TTLL4A, Acp32CD, Idua, salr, CG14937, Mal-B1, Pde1c, lncRNA:CR44587, firl, Pex19, mir-967, FBtr0304239_df_nrg, FBtr0472779_df_nrg, bun, lncRNA:CR42746, pdm2, MRP, snRNA:U2:34ABb, CG44085, CG42784, CG43850, Ance, lncRNA:CR31840,
CG43333, asRNA:CR43463, lncRNA:CR44730, opus{}374, vig, lncRNA:CR44867, beat-Ia, Ca-alpha1D, Ca-Ma2d, EndoGI, Idgf2, CG5888, mir-4943, FBtr0309685_df_nrg, FBtr0309686_df_nrg, INE-1{}2474, grp, squ, Ugt37C2, Ugt37D1, CG13280, CG34106, beat-IIIa, lncRNA:CR44409, Dhc36C,
mEFTs, Oli, lncRNA:CR44410, CadN, CG5674, CG15152, Socs36E, JMJD4, INE-1{}3502, Ptp36E, CG15160, MESR3, amd, drl, CG17549, CG17544, CG31798, CG13083, Hasp, ref(2)P, Tep4, PCNA2, CG10366, CR44906, CG10631,
CG10628, Dus3, sNPF, G6{}4588, INE-1{}4589, lncRNA:CR43414, La, lncRNA:CR44187, cad, Pomp, Oseg5, CG9338, sky, Mtp, INE-1{}5330, X{}479, Nhe2, asRNA:CR43809, CG46307, Nbr, CG8677, CG31626, INE-1{}5417, Mondo, Q{}4890,
invader1{}4851, eEF2, INE-1{}4895, INE-1{}4896, gtwin{}5475, step, Clamp, lncRNA:CR44809, 1360{}1967, INE-1{}3170, INE-1{}3172, INE-1{}3175, CR43281, lncRNA:CR46064, CG12547, lncRNA:CR46478, CG17528, INE-1{}2087, INE-1{}2439, INE-1{}5081, ap, INE-1{}6241, Ptr, INE-1{}1743, X{}1629,
lncRNA:CR46075, jing, Trap1, Bap170, CG3358, Tsp42Ee, Tsp42Ed, Tsp42Ei, tRNA:Thr-AGT-1-2, esn, Spn43Ad, Adk3, Br140, Incenp, INE-1{}3032, asRNA:CR45129, Aldh-III, CG17985, CG30491, LRR, Coq9, mir-4909, FBtr0309715_df_nrg, Gdap2, Cul1,
CG12159, nito, lig, Nup50, Asap, CG14757, Lcp1, Lcp4, jockey2{}3551, Cyp4e2, mir-986, FBtr0304480_df_nrg, FBtr0472801_df_nrg, Ggamma1, MrgBP, Spt, CG8243, Tom7, Np, Boot, INE-1{}3579, CG8788, CG8008, lncRNA:CR44283, lncRNA:CR44284,
Myd88, CG13739, brp, CG1888, Nt5c, Not1, lncRNA:CR46257, CG1698, CG30010, Etf-QO, CG34220, scaRNA:MeU1b-A234, snoRNA:Or-ACA6, snoRNA:Or-ACA7, Pfk, whd, pre-lola-G, Lsm10, RpS15Ab, CG12343, CG12325, Polr2E, CG34224, TpnC47D, Sod3,
CG30022, sprt, CG34054, CG7763, inv, lncRNA:CR43907, CG9003, INE-1{}4480, ths, reb, PI31, rho-7, CG8298, otk2, jeb, Prp8, Oda, RpS11, Dyb, Dh44-R2, Amph, lncRNA:CR45279, GLS, ox, Dgkepsilon,
CG17574, asRNA:CR45140, vg, NAT1, SCCRO3, Sans, Su(z)2, Qsox1, CG30062, cnn, Golgin97, Nadk1b, link, CG6191, CG45088, fl(2)d, CG13339, CtsL2, DJ-1alpha, roo{}1707, CG8468, Snrk, Usp20-33, Shrm, Arc1,
CG30197, CG33468, CG33469, CG10139, hui, igl, Arf6, dup, SRPK, Vha36-1, CG8187, asRNA:CR45927, eIF2Bgamma, Zasp52, CG33465, Gpo1, Pex11ab, CG8320, CysRS, mrj, asRNA:CR43898, krimp, Vha44, CG4927, gypsy2{}4554,
lncRNA:CR43650, Ehbp1, CG8950, Mov10, Sply, CG6984, lncRNA:CR46235, mbl, EDTP, CG14478, CG42561, Snx16, CG4975, CG4984, Mapmodulin, Nup75, CG42518, MED9, Dgp-1, CG10916, lncRNA:CR45311, CG46388, lncRNA:CR44421, mRpS28, CG5323,
CG5493, Ntan1, MFS15, MFS14, CG15096, Jheh1, CG15107, Topors, 5-HT1A, cora, Acadvl, CG11257, cer, asRNA:CR45925, betaTub56D, tRNA:Glu-TTC-1-5, snoRNA:185, lncRNA:CR44628, lncRNA:CR44636, Cpr56F, lncRNA:CR44638, tapas, CG13430, BORCS7, CG9945,
Hil, CG43709, sktl, otp, grau, CG9346, mago, Tmtc3, ASPP, H{}2699, bisc, Acox57D-d, Egfr, CG30289, asRNA:CR43243, CG15673, clt, CG30403, tRNA:Gly-TCC-2-1, CG44249, Snp, flap, Plekhm1, gom, wdp,
CG13516, RpL23, CG13531, CG3700, ReepA, tRNA:Ser-TGA-1-1, CG9877, side-V, CG34210, St3, CG13561, CG5597, Pask, Phm, CG3860, Obsc, cN-IIIB, PIG-Z, CG45069, ITP, Fcp1, CG3511, Cpr60D, CG16896, NaCP60E,
Tina-1, CG3776, RpL19, uzip, zip, Nplp1, tRNA:Ala-CGC-1-2, tRNA:Ala-CGC-1-3, gol, CG30429, CG30428, INE-1{}3462, 1360{}3471, INE-1{}3470, INE-1{}3476, INE-1{}3913, NitFhit, CG33229, lncRNA:CR42862, INE-1{}3916, miple1, CG34267, CG34268, MED14, lncRNA:CR44513,
lncRNA:CR42719, CG17129, hng3, Usp10, Aplip1, CG2211, rho, stet, RpL23A, GV1, Cpr62Ba, dre4, Tmhs, mu2, Cnb, CG11815, acs, zormin, ecd, MsR1, CG15877, Spn, CG1143, Or63a, CG34025,
tRNA:Cys-GCA-1-1, tRNA:Cys-GCA-1-2, CG32284, ckd, CG14968, ZnT63C, Drsl6, Eip63E, lncRNA:CR45820, dar1, CG11593, Rcd5, CG1136, CG1299, mas, CG15005, asRNA:CR32252, CG15012, Fdx2, TP53INP, CG15020, CG15021, CG15022, NT1, RhoGEF64C,
CG32237, Con, AlaRS-m, Fitm, tRNA:Val-TAC-1-1, tRNA:Val-TAC-1-2, Uev1A, Membrin, lin-28, pogo{}932, CG33523, CG10479, tant, Jon65Ai, CG6592, lncRNA:CR45441, CG13293, Lcp65Ag3, Lcp65Ag2, INE-1{}5615, Lcp65Ag1, G2{}5627, CG42714, Best2, TART-A{}5661,
GluRIA, lncRNA:CR44523, velo, Sbds, lncRNA:CR45759, tow, Cpr65Ea, Cpr65Eb, mei-P22, akirin, Rac2, CG7548, CG7546, Pura, snoRNA:Me18S-A1806, Mcad, CG13685, Clk, Sarm, CG43886, Arl5, Unr, CG43163, CG5989, CG6282,
Cpr66D, hry, lncRNA:CR44526, Tsp66E, mfr, lncRNA:CR43970, smg, Doc2, PGRP-LA, PGRP-LF, Hsp22, CG4456, Hsp67Bc, asRNA:CR43481, Hsp27, Shc, Atat, RpS17, MTF-1, Prps, vsg, CG18178, CG14174, CG42268, lncRNA:CR45407,
CG32052, CG43897, I-2, CalpB, lncRNA:CR44538, CG32066, CG11811, lncRNA:CR46230, Cpr67Fa1, Aps, lncRNA:CR44547, CG7888, CG6321, Blos2, Mocs1, IRSp53, GlcAT-P, lncRNA:CR44715, lncRNA:CR44717, lncRNA:CR44722, lncRNA:CR45251, chrb, CG7394, Mob2, CG32091,
CG32085, TfIIEalpha, CG14132, CG14131, Klp68D, CG5946, byn, CG6928, Sema5c, DEF8, CG9760, CG32104, toe, CG10657, eIF2beta, sowah, lncRNA:CR43431, CG10973, Vps13D, CG32107, CG14118, RpS4, tRNA:Pro-AGG-1-6, tRNA:Pro-AGG-1-5, caps,
CG10171, CG10089, Abp1, Rgl, CG13484, Frl, Pex1, Gbs-70E, CG9628, tRNA:iMet-CAT-1-4, tRNA:iMet-CAT-1-5, Mgat4a, Tsen34, lncRNA:marge, Reck, CG12316, CG7841, MsrA, CG13454, obst-H, CG7656, DCP2, GXIVsPLA2, Taf4, CG13046,
CG13044, INE-1{}3828, lncRNA:CR32160, Golgin104, Tcs3, roq, GluRS-m, mbf1, Abl, snRNA:U12, sina, CG13028, Ilp8, Papst2, scaf6, CG6497, QIL1, Oatp74D, Eip74EF, Vps60, anchor, CG32191, Cln3, TrpRS-m, Prestin,
Wdr92, lncRNA:CR45922, CR45391, CG13698, mRpS26, geko, CG13699, rpr, CG4174, CG13380, tRNA:Pro-CGG-2-3, NijB, CG34256, jockey{}1045, lncRNA:CR45940, Ugt316A1, Sfxn2, fz2, fal, INE-1{}4715, lncRNA:CR43966, Cpr76Bc, CG9300, Ltn1, lush,
CG9372, asf1, l(3)76BDm, Doc{}1053, SREBP, Papss, Rab8, Prp3, Mi-2, sNPF-R, CG14187, Clc, FBgn0036999, CG13252, fng, Pdss2, CG43072, ko, CG10510, CG10508, Cpr78Ca, CG14567, lncRNA:CR45959, olf413, Ddx1,
CG11437, ArfGAP3, CG32452, INE-1{}2593, mael, INE-1{}2624, CG33169, Mes2, mir-9388, FBtr0445496_df_nrg, FBtr0445497_df_nrg, CG40045, TwdlG, cpx, Sfxn1-3, INE-1{}3795, CG34112, CG9855, CG32944, asRNA:CR43629, S{}1207, eIF3f1, S{}1208, lncRNA:CR44923, CG44098,
INE-1{}5048, lncRNA:CR46352, CG43131, Mms19, Kat60, Hph, lncRNA:CR45793, kkv, Nmdar1, RpL13A, Spec2, Dcps, PSMG1, CG10979, side-III, Gasp, Obp83g, Osi8, INE-1{}5775, Osi14, CG42724, Dmtn, agt, Antp, Ufl1,
CG1943, Mlp84B, CG31248, tRNA:Gly-TCC-1-1, lncRNA:CR44334, nxf4, Mst84Da, CG2993, wtrw, Os-C, CD98hc, PIG-H, tRNA:Arg-ACG-1-10, tRNA:Arg-ACG-1-9, RPA1, Mcm2, CG9630, CG9626, mRpL1, Dhod, Sys1, lncRNA:CR44937, nom, CG8159, M1BP,
CG8202, St2, asRNA:CR46145, P58IPK, trbd, dmt, CG12947, mir-317, FBtr0304218_df_nrg, FBtr0472759_df_nrg, Nuak, hth, I{}2832, Skel, Cap-H2, asRNA:CR45016, Rbp1, mRpL37, Ak3, RpL3, CG6693, asRNA:CR31144, snoRNA:Me18S-C1096, snoRNA:Me18S-A425, Arfip,
CG17721, INE-1{}2852, CG17734, Exd2, CG5281, wkd, CG6908, prd1, HisCl1, COX5A, glo, Kyat, Cad87A, Hsp70Aa, dpr17, CG4860, Rsbp15, CG44037, Cyp9f3, Cyp9f2, Desat1, CG5509, CG11608, CG6753, Dtg,
CG14395, Men, lncRNA:CR44236, ry, CG11686, CG32473, CG9757, B52, CG9588, Lkb1, f-cup, Tirant{}3520, CG9312, Nsf2, CR46415, Art9, tRNA:Ser-GCT-2-2, foxo, Dop1R1, red, HtrA2, mRpL11, CG14853, eff, Rrp6,
CG33331, CG33332, Glys, Kpc1, CG42542, CG42404, Cp190, CG4338, CG6125, obe, AOX2, nsl1, sxe2, Akt, Mic26-27, CG5916, CG6006, Manf, CG14879, js, CG10345, Abd-B, AhcyL2, CG18622, bdwf,
Dad, CG31262, lute, CREG, CG42798, CG42824, Hmx, tRNA:Ala-AGC-2-3, tRNA:Pro-TGG-1-2, tRNA:Ala-AGC-2-2, tRNA:Ala-AGC-1-1, CG43102, sr, CG7168, Mdh2, Mekk1, CG7720, Cyp12a4, sqz, lncRNA:CR43258, Scsalpha2, CG6195, CG31220, 1360{}5722, CG6184,
Acsx2, bnl, Mrm2, Ire1, Mrp5, RhoGAP92B, Hs6st, MED25, EloB, Srp14, Lrrk, CR42786, RpS20, CG17271, KaiR1D, hdly, AnxB9, CG7044, Tbc1d22, INE-1{}5764, pre-mod(mdg4)-Y, pre-mod(mdg4)-X, pre-mod(mdg4)-AD, pre-mod(mdg4)-AE, pre-mod(mdg4)-W,
pre-mod(mdg4)-V, pre-mod(mdg4)-U, pre-mod(mdg4)-C, pre-mod(mdg4)-AB, pre-mod(mdg4)-E, bap, CG31176, CG5849, Polr1H, tsl, Mitofilin, mRpL35, SKIP, CG33721, JMJD6, Muted, CG7071, CG18596, CG13856, lqfR, Nop56, mats, Efa6, CG34375, CG13837,
Cow, CG31365, CG42827, lncRNA:CR44322, Ugt303B2, Rpt5, RanBP3, CG10208, CG33111, eIF4G2, CG13605, tRNA:Leu-TAA-2-1, CG17786, lncRNA:CR44092, lncRNA:CR45217, Orct2, Orct, Rrp5, Dis3, CG18528, Jhbp12, snRNA:U6:96Aa, snRNA:U6:96Ab, mld, CG31126,
CG13627, CG46316, tok, CG13630, CG13634, lili, CG34150, CG13639, CG11089, CG31121, CG11069, Ythdf, bai, CG11786, CG31111, stac, lobo, CG13653, Alg9, GlnRS, RIOK2, CG13659, CG5116, CG42488, Tnks,
RASSF8, LpR2, SppL, Lnk, CG43116, E(spl)mbeta-HLH, Kaz-m1, gro, Vps2, CG6073, asRNA:CR44321, Stalker{}1427, TwdlP, TwdlQ, ms(3)K81, Rb97D, ro, T48, CG46339, Cpr97Eb, CG6066, CG5880, grass, PolA2, CG31064,
CG18766, pll, TfIIA-L, woc, CG5938, Klp98A, CG5611, Mtl, Hsdl2, trv, asRNA:CR46104, Gfat2, snu, WASp, CG11843, Cnx99A, jockey{}1450, CG7568, Obp99b, pogo{}1454, dgt1, CR31032, CG34133, CG31038, CG31036,
Axn, RpS28a, lncRNA:CR44262, CG43448, PH4alphaEFB, tmod, CG2246, CG15544, dco, CG15554, stops, nyo, Zmynd8, CG11550, lncRNA:CR45564, CG1910, nero, CG2150, CG1971, CG42233, Rift, Map205, ci, asRNA:CR43957, Ank,
INE-1{}4640, INE-1{}4643, INE-1{}4847, INE-1{}4865, INE-1{}5345, INE-1{}5347, INE-1{}5532, INE-1{}5544, INE-1{}5546, INE-1{}5916, onecut, Eph, CG11360, ey, INE-1{}5408, mGluR, toy, sv, INE-1{}3958, INE-1{}5483, INE-1{}5485, INE-1{}4618, INE-1{}4619, CG32816, INE-1{}4807,
elav, CG4293, spdi, Rbf, Sec22, su(w[a]), 412{}12, lncRNA:CR44779, CG11382, lncRNA:CR46248, AMPKalpha, CG3719, CG32813, Rilpl, Rab27, mei-38, sta, inc, Nmdar2, b6, CG32809, CG14803, Pex5, arm, CG3857,
CG3587, mir-2496, lncRNA:CR45478, FBtr0304439_df_nrg, Sik2, FB{}ph-p[FB], D2hgdh, wapl, Raf, trol, Tsp3A, Seipin, dyw, crm, Syx4, rst, CG18508, Myc, lncRNA:CR44999, hopper{}36, Rala, CG6428, asRNA:CR45481, Fas2, NO66,
mRpL33, norpA, CG3556, CG3546, CG4041, asRNA:CR45525, CG3108, CG4666, CG32750, Efr, Ubi-p5E, lncRNA:CR45530, Rt1a{}3090, Top3beta, wuho, CG42240, Tirant{}69, PpV, CG3918, CG42340, Cdc7, CG3226, Pink1, sov, transib4{}75,
shf, Cph, jockey{}80, sws, UbcE2H, Or7a, Trf4-1, spirit, CG12065, transib2{}4596, CG1785, rdgA, CG44325, CCT2, mei-P26, CG12118, Dsor1, c11.1, CG32700, Hex-A, LysRS, Hecw, CG1354, Dna2, CG2962,
CG2961, alpha-Man-Ia, ras, stx, lncRNA:CR44766, Tango5, hop, Tim8, dlg1, CG1572, prtp, lncRNA:CR45618, Tango10, CG15740, cac, CG1492, regucalcin, Lsm12a, Pits, lncRNA:CR43963, CG32647, hec, rsh, CG42237, Remo,
g, AMPdeam, asRNA:CR46473, Tat, CG46317, CG9411, CG14414, CG9522, CG9518, be, lncRNA:CR44661, CG43737, CG9164, CG11655, CG15646, sordd1, PGRP-LE, CycD, Mfe2, eas, caz, ERp44, CG3632, CG9917, CG32579,
CG9992, mbt, CG9782, Septin4, CG4768, CG8173, CG12986, Socs16D, CG6398, lncRNA:CR44691, CG8142, Ucp4A, mnb, Sh, CG6867, scu, ari-1, upd2, upd1, CG6023, betaCOP, Pgant7, Xrcc2, lncRNA:CR45514, lncRNA:CR45710,
Cyp18a1, CG14191, Mec2, Tao, CG14207, Naa20A, MKP-4, Elys, G5A{}5651, amn, Hers, sw, lncRNA:CR45465, Pp4-19C, cactin, Tak1, RunxA, shakB, Rpt6, INE-1{}6146, dod, bbx, asRNA:CR45611, asRNA:CR45612, lncRNA:flam,
FB{}250, lncRNA:CR43493, FB{}3238, S6kII, CG17598, CG17600, 1360{}3688, mir-2491, H{}2456, FBtr0304314_df_nrg, FBtr0472830_df_nrg
